Organism: Homo sapiens
Source: miEAA, GO Annotations indirect mature

microRNAs (137):
hsa-miR-122-5p, hsa-miR-1237-3p, hsa-miR-1238-3p, hsa-miR-124-3p, hsa-miR-1243, hsa-miR-1248, hsa-miR-1249-5p, hsa-miR-1250-3p, hsa-miR-1251-3p, hsa-miR-1270, hsa-miR-1277-5p, hsa-miR-1286, hsa-miR-1298-5p, hsa-miR-1301-5p, hsa-miR-130a-5p, hsa-miR-130b-5p, hsa-miR-1324, hsa-miR-1343-5p, hsa-miR-139-3p, hsa-miR-148b-3p, hsa-miR-153-5p, hsa-miR-190a-3p, hsa-miR-1915-5p, hsa-miR-194-3p, hsa-miR-200b-3p,
hsa-miR-200c-3p, hsa-miR-203b-5p, hsa-miR-205-5p, hsa-miR-223-5p, hsa-miR-2276-5p, hsa-miR-2278, hsa-miR-23a-3p, hsa-miR-23b-3p, hsa-miR-23c, hsa-miR-26a-1-3p, hsa-miR-26a-2-3p, hsa-miR-26b-5p, hsa-miR-31-3p, hsa-miR-3150a-3p, hsa-miR-3158-3p, hsa-miR-3175, hsa-miR-3183, hsa-miR-323a-3p, hsa-miR-335-5p, hsa-miR-3654, hsa-miR-3665, hsa-miR-3680-5p, hsa-miR-3689d, hsa-miR-3928-3p, hsa-miR-4287,
hsa-miR-429, hsa-miR-4446-3p, hsa-miR-4469, hsa-miR-4494, hsa-miR-4666b, hsa-miR-4683, hsa-miR-4685-3p, hsa-miR-4705, hsa-miR-4708-5p, hsa-miR-4711-3p, hsa-miR-4722-5p, hsa-miR-4723-3p, hsa-miR-4747-5p, hsa-miR-4753-3p, hsa-miR-4768-5p, hsa-miR-4778-3p, hsa-miR-4779, hsa-miR-4797-5p, hsa-miR-491-5p, hsa-miR-499b-5p, hsa-miR-5003-3p, hsa-miR-501-3p, hsa-miR-5011-3p, hsa-miR-5011-5p, hsa-miR-502-3p,
hsa-miR-502-5p, hsa-miR-506-5p, hsa-miR-5088-5p, hsa-miR-511-3p, hsa-miR-5193, hsa-miR-5196-5p, hsa-miR-550b-3p, hsa-miR-5580-3p, hsa-miR-5693, hsa-miR-574-5p, hsa-miR-6083, hsa-miR-6128, hsa-miR-6134, hsa-miR-620, hsa-miR-6501-3p, hsa-miR-6502-5p, hsa-miR-6504-3p, hsa-miR-6507-5p, hsa-miR-670-3p, hsa-miR-6718-5p, hsa-miR-6731-3p, hsa-miR-6731-5p, hsa-miR-6741-3p, hsa-miR-6749-3p, hsa-miR-6758-3p,
hsa-miR-6763-5p, hsa-miR-6769b-3p, hsa-miR-6777-5p, hsa-miR-6795-3p, hsa-miR-6797-5p, hsa-miR-6809-3p, hsa-miR-6817-3p, hsa-miR-6825-5p, hsa-miR-6826-3p, hsa-miR-6831-3p, hsa-miR-6833-3p, hsa-miR-6841-3p, hsa-miR-6843-3p, hsa-miR-6848-3p, hsa-miR-6851-5p, hsa-miR-6867-3p, hsa-miR-6867-5p, hsa-miR-6873-3p, hsa-miR-6875-3p, hsa-miR-6887-3p, hsa-miR-6889-5p, hsa-miR-6892-3p, hsa-miR-7-1-3p, hsa-miR-7-2-3p, hsa-miR-7106-5p,
hsa-miR-7110-3p, hsa-miR-7113-3p, hsa-miR-766-5p, hsa-miR-7847-3p, hsa-miR-8066, hsa-miR-8085, hsa-miR-873-5p, hsa-miR-892c-5p, hsa-miR-92a-2-5p, hsa-miR-939-5p, hsa-miR-942-5p, hsa-miR-9500

microRNA set: asymmetric, glutamatergic, excitatory synapse (GO:0098985)
